# WRKY53 (AT4G23810)

Organism: Arabidopsis thaliana
Source: AGRIS AtRegNet

Confirmed direct targets, activated (9):
CAT1, CAT2, CAT3, SAG12, WRKY13, WRKY18, WRKY22, WRKY29, WRKY62

Confirmed direct targets, repressed (3):
WRKY42, WRKY58, WRKY6

Unconfirmed direct targets (49):
APEM9, AT1G59770, AT2G07520, AT3G01015, AT3G06180, AT3G13062, AT3G29773, AT3G42950, AT3G51210, AT3G52990, AT3G54120, AT4G08030, AT4G26120, AT4G36180, AT5G01890, AT5G03500, AT5G15510, AT5G17010, AT5G19030, AT5G48900, CBF2, CSLA01, CYP78A8, DOT1, emb2737,
ERF1, ERF5, FRK1, GBF3, HB-7, HINT4, IRT1, LPA66, MAX2, MES11, MT2A, MYB15, ORC4, PHV, PIRL8, RAC10, RALFL11, RCAR1, SAG101, SEU, SQD1, WIP5, ZF3, ZIP9
